# ZNF471 (zinc finger protein 471)

Organism: Homo sapiens
Source: ChEA3 tissue library, retina
Content: genes co-expressed with the factor in samples of this tissue

Co-expressed genes (300):
INTU, ODF2L, HLA-DQA1, FGF13, ADAM32, ZNF788P, FSIP2, KIAA1328, RPAP2, FRK, ASB3, FAM241A, FAM228B, RP11-536C10.3, KPNA5, CYP3A5, CCDC169, ZNF37A, ZC3H11D, SPATA6L, KLRD1, ZSCAN30, ORC4, CFAP69, WDPCP,
MIPOL1, CCDC30, HNRNPA1P54, CYP46A1, RPS6KA5, CYB5R4, FBXO15, XAF1, SZT2, FCRL5, MTRFR, SRD5A1, CCDC90B, BLOC1S6, CCDC125, LCLAT1, REL, ATP9B, HLA-L, AKR1B15, KCNV1, ASTN2, SULT1B1, TTC34, ZNF429,
PGBD2, TMEM45A, HELB, B4GALNT2, APOL4, ERVW-1, ZKSCAN3, MYORG, TMEM212, MORC4, HTN1, NEDD4, CCDC144A, MYLK3, CCDC122, ANKRD36BP2, RP11-10O17.1, C12orf76, MYOM3, ZDHHC15, CAPS2, ZNF445, ARHGAP15, TMEM182, NPAP1,
CACNB4, RP11-749H20.3, CYB5R5, RDH16, INO80C, TEX9, ZNF480, WHAMMP3, LILRB4, AP002962.1, ALG11, KYNU, LDHAL6CP, SLC35E3, EFHC1, CEP43, NFX1, PATE4, NOPCHAP1, SFT2D2, FIRRM, RP11-455G16.1, SLFN12L, CYSLTR1, LINC00680,
NXNL2, SHISA9, GADL1, ZNF506, ACSM2A, MPV17L, ZNF493, PCDHA4, DELEC1, KATNAL2, CLN5, SPTLC3, CFAP54, EFCAB3, TPCN2, MAB21L3, TBC1D8B, OLA1P3, AP4S1, ZNF519, ANKRD20A19P, CFAP251, IQCF3, TPTE2P2, KLF8,
CMSS1, RP5-1063M23.3, DYNAP, GBP4, ZNF562, RP11-226E21.4, ERICH3, TCAF2, GRAMD4P3, EPPIN, SHC4, TPTEP1, SPP2, CPN2, RP11-504P24.3, EFCAB5, SLC22A25, GYPA, PARP15, FOXL2NB, ZNF670-ZNF695, FAM47E, RP11-526A4.1, NME7, AC008072.1,
PTPRC, CLEC4E, TNFRSF9, CFLAR, FTO, FCAR, GSTO2, CIBAR2, GOLGA2P11, ABCA9, SLC2A5, CACNA1A, PUS7L, ATP5F1AP10, AL138479.3, STK33, ZNF383, RP11-307A17.2, CTD-2311M21.2, WHAMMP2, C4BPB, KCNE4, SUCLG2P4, UNC80, F2RL3,
SIDT1, ZNF26, POTEC, AL023806.1, IGSF6, HTN3, GRIN2B, WTIP, ABO, CCDC144BP, UTS2B, TPM3P9, TMC2, FGD5P1, EPB41L4A, ZNF571, SIGLEC8, LINC02898, ACSM2B, XRCC2, IGFL4, CTC-281F24.3, C2orf81, VPS13B, AC004980.9,
RP11-9J18.1, THUMPD1, SLC18A1, SEC14L6, ANKLE1, ZNF19, EFCAB12, MTO1, PRDM7, OFCC1, NPB, C4orf36, SEPTIN7P2, GABPB2, L2HGDH, ABHD12B, SLAMF6, CYP2C9, TOGARAM2, BMS1P17, RP11-551L14.4, TPRXL, CHST12, LRTOMT, TESPA1,
HYAL4, GLIPR1L2, RP11-402K9.1, CSMD1, SAMD3, LRRC74B, ADAMTS4, TCF23, NBPF9, FBXO24, ANXA13, CYP4F8, CASP10, DNAH3, RP4-569D19.5, C16orf54, ZBTB8B, ABCC9, GYG2P1, SPN, HYKK, BEST3, NAALADL2, CNR2, ZNF333,
HINFP, OR4A14P, RP11-47I22.4, PACRGL, RBM28, TPH2, RP11-1217F2.17, HHLA1, ADGRF1, PLCXD3, MTND5P32, OLR1, KCNMB1, FMO5, EPS15P1, RP11-111M22.2, LIMS3, ZNF773, MUC3A, CLLU1, ANKRD26P1, CRYBB2P1, RP11-74M13.4, CECR7, RP1-274L7.4,
RP11-153M7.3, SFTPB, SIGLEC10, TRPM8, SCIMP, DNAH11, GABRP, SCIN, TBC1D32, SLC27A5, ACADSB, GCSAML, GOLGA2P5, TLR10, TAC4, RP11-169L17.3, ATXN3, PGM5P2, MS4A2, KIR3DX1, REXO1L1P, LHFPL5, RP11-484L7.2, RP11-386I23.1, NECTIN4-AS1
